Disease: inclusion body myopathy with early-onset Paget disease with or without frontotemporal dementia 3
Species: Homo sapiens
Database: GenCC gene-disease validity submissions
Identifier: MONDO:0014179

Genes (1):
- HNRNPA1 (heterogeneous nuclear ribonucleoprotein A1): strong (autosomal dominant, Ambry Genetics); strong (autosomal dominant, Genomics England PanelApp); strong (autosomal dominant, Labcorp Genetics (formerly Invitae)) PMID:23455423 PMID:27066560
